Organism: Homo sapiens
Source: ChEA3 tissue library, liver
Content: genes co-expressed with the factor in samples of this tissue

Co-expressed genes (300):
GAPVD1, DOCK11, DENND4C, HK1, USP32, MARK3, HIPK1, JAK2, TRIP12, ATP7A, CNOT6, YOD1, C8orf88, RP11-428I12.1, ZNF451, USP15, CHST11, TCP11L2, RBMS1P1, FKBP5, RP11-627K11.3, RP11-712B9.6, TRAK2, SPTB, RSBN1,
FRYL, TAL1, JARID2, CSNK1G2P1, ITGA8, AKAP10, PTPN1, PKHD1L1, CAND1, AMMECR1, GALNT10, TBC1D5, ABCB10, SLC4A1, STXBP5, BTRC, ATP11B, GPCPD1, KCTD9P1, ADAMTS3, ARMC8, CA8, GYPC, TMPPE, IRAK3,
GAB1, MOB1B, BACH1, PPP1R12A, H2AC20, MKNK2, TBC1D1, ACAP2, FBXO34, RLF, SLC36A1, TENT5C, WDR7, JMY, H2AC7, PDGFRA, BMP2K, FAM53B, RP11-2J18.1, CNRIP1, H4C14, MARCHF3, TAFA2, BCAT1, GPR63,
AC002543.2, MRPL53P1, SEC22C, FBXO42, MFHAS1, FECH, USP37, MAT2A, RP3-425C14.6, IARS1, CEP192, H2AC13, H2BC9, CDC27, CCP110, WT1, RIF1, ICAM4, CCNI, SLC25A37, POLR2M, AC007256.5, VGLL4, DYRK1A, SPTA1,
ZMYND8, VPS13C, KDM5A, ZFPM2, ARHGAP19, H2AC21, SLC25A21, H3C12, BNIP3L, H3C2, VPS35L, DNAJC6, GMPR, USP24, CYBRD1, PBRM1, RNF144A, NBAS, ANKRD61, RUNX1T1, H2AC15, ANK1, CCNJP2, EPB41, TRIM59,
ADD2, H1-5, FBXO30, AGFG1, ZNF207, CLCN3, KLF1, GYPE, PLPP4, DPY19L2P1, SPECC1, RP11-506H20.2, BOC, RP11-477E3.2, NUP153, RP11-474L11.5, NUDT4, H2BC17, H2BC13, GLI3, AC073850.6, SRPX, KLF13, H3C3, H1-4,
PDPN, KREMEN1, DCP2, RAPGEF2, DSTYK, MAPK14, IGSF10, MIS18BP1, UBXN7, ADAMTS9, UBR1, BNC2, WASF2, PIAS1, GYPA, DDX18P5, LNPK, EPS15, TET3, ATM, XK, RP13-228J13.6, INTS6L, SNRPGP18, IFI16,
PHIP, ALMS1, H4C13, H2BC14, TCF12, BRCA2, ERFE, HECTD4, RNF169, H2AC16, AC005730.2, KIDINS220, H4C4, H4C6, KCNH2, H3C7, H2BC5, HEG1, CPEB4, ERMAP, AC005477.1, CADM3, GYPB, SDE2, PDS5A,
STON1, VCPIP1, SPATA9, TAF4B, FNIP1, RBM15, CD36, PIKFYVE, REST, RP4-814D15.1, SP4, DCAF13P3, LDB1, RHAG, ZNF175, HS3ST2, SOFU1, CENPE, H2AC14, ALAS2, ANKLE1, FBXO5, RFESD, STRN, CFAP77,
H2BC3, RO60, DUTP7, ITGA4, HEATR1, EXOC4, LYL1, NUP58, H2AC17, EPG5, NCOA1, KEL, PIP5K1B, IPO5, ZNF460, STK24, DYRK3, BTBD7, NPAT, FHDC1, DDHD1, TPR, CLTC, RP11-381E24.1, TATDN2P3,
CPOX, CCT2, H1-3, UBE2CP1, GAB3, TFRC, KDM3B, RLIM, TRIM33, BCLAF1, H2AC12, PLAAT5, H2BC10, MED23, EPX, PTGIS, TANC1, OSBPL8, NRSN1, RSPO1, GNA15, MMS22L, MTMR3, USP34, MORC3,
HBA1, TAS2R64P, SETX, IFNK, RP1-224A6.8, RP11-673D15.9, GPR52, H2BC27P, TNPO3, SAMSN1, KLF3, CCNT1, LRRC75A, WNT4, H1-2, H2AC11, ZGRF1, APC, SUZ12, RP11-475E11.2, SETD2, DUTP1, E2F2, RP11-445J14.1, RAB3GAP2

Transcription factor: FOXO3 (forkhead box O3)
